# MEIS1 (Meis homeobox 1)

Organism: Homo sapiens
Source: ChEA3 tissue library, breast
Content: genes co-expressed with the factor in samples of this tissue

Co-expressed genes (300):
P2RY12, NFE2, ACRBP, TMEM140, GFI1B, RGS18, TNFSF4, RP11-1180F24.1, MPIG6B, PPBPP2, ENKUR, SH3BGRL2, DAPP1, TAL1, LIMS1, TUBB1, GATA1, KIF28P, EFHC2, LY6G6F, CXCR2P1, ALOX12, MAP3K7CL, CLEC1B, GRAP2,
GP1BA, PIP4P2, SLFN14, CMTM5, TM6SF1, SMIM5, P2RX1, PTCRA, MPP1, CAVIN2, BEND2, CFAP161, RP3-370M22.8, AL078584.1, WHAMMP2, PTP4A2P2, BIN2, TREML1, TRIM40, NT5C3A, SELP, RP11-578F21.9, PF4, RUFY1, AC007906.1,
DDX11L9, TLK1, HEMGN, MLH3, PTGS1, F13A1, PIP4K2A, ZNF271P, RAB37, GLYATL1P1, ANKRD55, GUCY1B1, SNCA, RRM2P3, AC006116.27, ARMC3, NAT8B, GNG11, DDX11L10, RGS6, SNAP23, PPBP, GP6, FRMD3, RP11-142C4.5,
MORC1, RGS10, XK, GGTA1P, SCFD2, MARCHF2, CCDC175, LYPLAL1, FAM81B, OR2B6, HBQ1, MPL, ASS1P1, SPX, LY6G6D, PKHD1L1, BANK1, NT5M, GLYATL1P2, ANKDD1B, MTRNR2L7, DNM3, HACD4, LGALSL, GNAZ,
OR2B2, CNST, DDX11L2, XXBAC-BPG32J3.20, MED12L, LSMEM1, GNG8, H2AC6, MCEMP1, SLC9A9, DAMA-236L13.19, SAXO6, CABP5, TRIM58, SCGB1C1, SUCNR1, PXT1, ACCSL, CMTM2, TRPC2, OST4, NRGN, ITGB3, ELOVL7, ZMYND12,
SMOX, GP9, PPP1R2P1, TBXAS1, VN1R110P, CCT6A3P, MMRN1, AC093616.4, NPPA, MFSD2B, CCT6A2P, ICAM2, NEXN, CARD16, MFAP3L, CTD-3214H19.16, LOC100421166, GSTA6P, PLEKHA8P1, GP5, CPNE5, TLR5, RSU1, TRBV28, ZNF438,
MAX, AGBL5, NIPSNAP3B, PDE6H, CGRRF1, RP11-142C4.4, H1-6, SCGB1C2, KIF2A, SKAP2, EGF, STMP1, LEPROT, LIPC, BBOF1, GCSAML, FAXDC2, NCBP2L, E2F6P4, TBPL1, TSPAN33, GPR55, MYCT1, RAB33A, PADI4,
TRAPPC3L, CRBN, STON2, RP11-798K23.5, PSTPIP2, FAM30B, PGRMC1, SMPD4P1, PRUNE1, H3C10, PF4V1, FERMT3, LIMS3, RP11-632K20.2, SPANXN4, TP53TG3D, HGD, FKBP1B, NCOA4, RAB4A, AKAP19, MAPRE2, ERLN, RP11-578C11.2, FO538757.2,
CCL5, PRR29, TSPAN2, LY6G6E, BMP6, AQP10, RP11-550F7.1, RSPH14, VSIG2, PAIP2, PGBD4P1, CTD-3092A11.1, B2M, CLEC12A, ARHGAP6, NPL, ARL15, DAB2, GMPR, TRBV5-4, ARHGAP18, FTH1P11, TTC33, P2RY1, RPL37AP1,
SNRPN, HEXIM2, ATL1, PLA2G12A, PIP5K1B, NT5C3AP1, SH2D1B, CDH20, THEM5, PLEK, EFCAB13, FTH1P20, MFSD1, PRIMPOL, CD226, ZGLP1, RPL23AP49, VEPH1, ZNF542P, RP5-1055C14.6, LPAR5, TRBV7-5, C11orf21, DOK2, DMTN,
CETP, PARVB, PDE5A, TZMP1, WHAMMP3, RHOBTB1, MFNG, DCLRE1A, MNDA, CTD-3092A11.3, PCYT1B, RARRES2P4, GET1, FYB1, KLRF1, XPNPEP1, GAS2, TMEM185A, ABCC4, DYNLT5, RNF212B, CKLF-CMTM1, FAM187B2P, CAMTA1, HEATR9,
SSX2IP, TXNL4B, CD244, MMD, BTK, YPEL5, PDZK1IP1, LAMP5, DRC7, HTR2A, PCGF5, SUSD1, MTFR1L, FCER1G, OR7E36P, FAM30C, MYZAP, SNN, OR2W3, PTPN18, ARL6IP5, RIOK3, SMIM3, SWI5, KLRA1P
